GO term: positive regulation of proteasomal ubiquitin-dependent protein catabolic process
Species: Mus musculus
Database: Gene Ontology annotations
Description: Any process that activates or increases the frequency, rate or extent of the breakdown of a protein or peptide by hydrolysis of its peptide bonds, initiated by the covalent attachment of ubiquitin, and mediated by the proteasome.
Identifier: GO:0032436
Synonyms: up regulation of proteasomal ubiquitin-dependent protein catabolic process; up-regulation of proteasomal ubiquitin-dependent protein catabolic process; upregulation of proteasomal ubiquitin-dependent protein catabolic process
Parent terms: is a regulation of proteasomal ubiquitin-dependent protein catabolic process; is a positive regulation of proteasomal protein catabolic process; is a positive regulation of ubiquitin-dependent protein catabolic process
Regulates: positively regulates proteasome-mediated ubiquitin-dependent protein catabolic process
Child terms with annotated genes: positive regulation of SCF-dependent proteasomal ubiquitin-dependent catabolic process (3); positive regulation of anaphase-promoting complex-dependent catabolic process (4)
Aspect: biological process
Evidence codes: IBA biological aspect of ancestor; IDA direct assay; IEA electronic annotation; IGI genetic interaction; IMP mutant phenotype; ISO sequence orthology; ISS sequence or structural similarity; TAS traceable author statement

Genes annotated directly (42):
- Akt1 (Akt serine/threonine kinase 1): acts upstream of or within, IMP (positively regulates proteasome-mediated ubiquitin-dependent protein catabolic process) PMID:15937334 | involved in, IEA; ISO
- Atg7 (autophagy related 7): acts upstream of or within, IMP PMID:23152632
- Aurka (aurora kinase A): acts upstream of or within, IMP (positively regulates proteasome-mediated ubiquitin-dependent protein catabolic process) PMID:17060449
- Axin1 (axin 1): acts upstream of or within, IDA PMID:16601693 | involved in, IBA
- Bbs7 (Bardet-Biedl syndrome 7): acts upstream of or within, ISO
- Cbfa2t3 (CBFA2/RUNX1 translocation partner 3): involved in, ISS; ISO
- Chfr (checkpoint with forkhead and ring finger domains): acts upstream of or within, IDA PMID:22285184
- Clu (clusterin): involved in, ISS; IBA; IEA; ISO
- Csnk1a1 (casein kinase 1, alpha 1): involved in, ISS (has input Ctnnb1); ISO
- Csnk1d (casein kinase 1, delta): involved in, IMP PMID:19414593; IBA
- Csnk1e (casein kinase 1, epsilon): involved in, IMP PMID:19414593; IBA
- Det1 (DET1 partner of COP1 E3 ubiquitin ligase): involved in, IBA; IEA; ISO
- Dvl1 (dishevelled segment polarity protein 1): involved in, IEA
- Fbxo22 (F-box protein 22): acts upstream of or within, IMP (positively regulates proteasome-mediated ubiquitin-dependent protein catabolic process) PMID:19319192
- Fbxw8 (F-box and WD-40 domain protein 8): involved in, IDA PMID:29153991
- Gba1 (glucosylceramidase beta 1): acts upstream of or within, IMP (occurs in midbrain) PMID:23707074
- Gclc (glutamate-cysteine ligase, catalytic subunit): acts upstream of or within, IMP PMID:17189825
- Gsk3a (glycogen synthase kinase 3 alpha): involved in, IBA; IEA; ISO
- Gsk3b (glycogen synthase kinase 3 beta): acts upstream of or within, IGI with Il33 PMID:22660580; IGI with Fbxl19 PMID:22660580 | involved in, IBA; IEA; ISO
- Hspa1a (heat shock protein family A (Hsp70) member 1A): involved in, IBA; ISO
- Il33 (interleukin 33): acts upstream of or within, IDA PMID:22660580; IGI with Gsk3b PMID:22660580; IGI with Fbxl19 PMID:22660580
- Klhl40 (kelch-like 40): involved in, IDA PMID:25940086
- Lrrk2 (leucine-rich repeat kinase 2): involved in, IMP PMID:20457918
- Mapk8 (mitogen-activated protein kinase 8): involved in, IMP PMID:29153991
- Mapk9 (mitogen-activated protein kinase 9): involved in, IMP PMID:29153991
- Nop53 (NOP53 ribosome biogenesis factor): involved in, IMP PMID:21804542; IEA; ISO
- Pabir1 (PP2A A alpha (PPP2R1A) and B55A (PPP2R2A) interacting phosphatase regulator 1): involved in, ISS; IBA; IEA; ISO
- Paqr3 (progestin and adipoQ receptor family member III): involved in, IDA PMID:29331071; IDA PMID:35710596
- Pias1 (protein inhibitor of activated STAT 1): involved in, IMP PMID:22406621
- Plk3 (polo like kinase 3): involved in, ISS; ISO
- Prkn (parkin RBR E3 ubiquitin protein ligase): involved in, IMP (has input Fbxw7; occurs in primary neuron (sensu Teleostei); occurs in brain) PMID:23858059
- Psen1 (presenilin 1): involved in, IMP PMID:20208556; IEA
- Psen2 (presenilin 2): involved in, IMP PMID:20208556; IEA
- Rnf180 (ring finger protein 180): acts upstream of or within, IDA PMID:18363970; IDA PMID:23926250 | involved in, IBA
- Sh3rf2 (SH3 domain containing ring finger 2): involved in, ISS; ISO; IEA
- Sirt2 (sirtuin 2): involved in, IMP PMID:24681946; ISS; IEA; ISO
- Socs4 (suppressor of cytokine signaling 4): involved in, IEA; ISS
- Stub1 (STIP1 homology and U-Box containing protein 1): involved in, IEA; ISO; ISS PMID:10330192
- Trib1 (tribbles pseudokinase 1): involved in, IDA PMID:20410507; IBA
- Trib2 (tribbles pseudokinase 2): involved in, IDA PMID:20410507; IBA
- Trib3 (tribbles pseudokinase 3): involved in, TAS PMID:20410507; IBA
- Zfand2a (zinc finger, AN1-type domain 2A): acts upstream of or within, IMP PMID:16973439

Genes annotated directly: involved in, ISS; IEA; ISO (8):
- Gabarap (gamma-aminobutyric acid receptor associated protein)
- Nub1 (negative regulator of ubiquitin-like proteins 1)
- Plk1 (polo like kinase 1)
- Psmd10 (proteasome (prosome, macropain) 26S subunit, non-ATPase, 10)
- Rack1 (receptor for activated C kinase 1)
- Rchy1 (ring finger and CHY zinc finger domain containing 1)
- Zer1 (zyg-11 related, cell cycle regulator)
- Zyg11b (zyg-ll family member B, cell cycle regulator)

Genes annotated directly: involved in, ISO (10):
- Dab2 (disabled 2, mitogen-responsive phosphoprotein)
- Dnajb2 (DnaJ heat shock protein family (Hsp40) member B2)
- Hamp (hepcidin antimicrobial peptide)
- Hamp2 (hepcidin antimicrobial peptide 2)
- Plk2 (polo like kinase 2)
- Rad23a (RAD23 homolog A, nucleotide excision repair protein)
- Sumo1 (small ubiquitin-like modifier 1)
- Sumo2 (small ubiquitin-like modifier 2)
- Ube2v2 (ubiquitin-conjugating enzyme E2 variant 2)
- Usp5 (ubiquitin specific peptidase 5 (isopeptidase T))

Genes annotated directly: involved in, IBA (4):
- Pabir2 (PABIR family member 2)
- Dda1 (DET1 and DDB1 associated 1)
- Hspa1b (heat shock protein family A (Hsp70) member 1B)
- Axin2 (axin 2)

Genes annotated directly: involved in, IEA; ISO (12):
- Cop1 (COP1, E3 ubiquitin ligase)
- Ddrgk1 (DDRGK domain containing 1)
- Hspbp1 (HSPA (heat shock 70kDa) binding protein, cytoplasmic cochaperone 1)
- Mdm2 (MDM2 proto-oncogene)
- Nkd2 (naked cuticle 2)
- Prickle1 (prickle planar cell polarity protein 1)
- Rbx1 (ring-box 1)
- Sirt1 (sirtuin 1)
- Sirt6 (sirtuin 6)
- Socs5 (suppressor of cytokine signaling 5)
- Trf (transferrin)
- Vcp (valosin containing protein)

Shown not to apply (1):
- Bag2 (BCL2-associated athanogene 2): involved in, IGI with UniProtKB:P10636 PMID:19228967

Further genes annotated to more specific terms (6):
- Ccdc6 (coiled-coil domain containing 6)
- Cdc20 (cell division cycle 20)
- Cdc20b (cell division cycle 20B)
- Fzr1 (fizzy and cell division cycle 20 related 1)
- Mtor (mechanistic target of rapamycin kinase)
- Set (SET nuclear proto-oncogene)
